Organism: Mus musculus
Source: CellMarker 2.0
Tissue: Lung
Condition: Renal adenocarcinoma

Marker genes (5):
- Hspe1 (heat shock protein 1 (chaperonin 10)): experiment (PMID 34133923)
- Tmem88 (transmembrane protein 88): experiment (PMID 34133923)
- Elk3 (ETS transcription factor ELK3): experiment (PMID 34133923)
- Eef1g (eukaryotic translation elongation factor 1 gamma): experiment (PMID 34133923)
- Aplnr (apelin receptor): experiment (PMID 34133923)

Cell type: Immature endothelial cell, Lung, Renal adenocarcinoma
Papers: Tumor vessel co-option probed by single-cell analysis. Cell reports 2021 (PMID 34133923)
